Organism: Caenorhabditis elegans
Source: WormEnrichr library Coexpression Predicted GO Molecular Function 2018
Set type: genes predicted for the term from their co-expression with genes already linked to it

Genes (71):
pmlr-1, eri-1, let-49, taf-11.2, ssup-72, mdt-6, ima-1, cyb-2.2, lin-54, sds-22, sir-2.4, djr-1.1, Y49F6B.9, ubh-3, C25H3.3, Y38A10A.7, C17G10.1, zipt-2.4, ccnk-1, smg-4, F10E9.4, ubc-7, exos-3, mxl-1, spt-4,
algn-2, gtf-2H3, ari-1.4, rsp-5, ska-1, taf-13, lab-1, slx-1, rpa-2, aos-1, tdpt-1, F56D2.2, arl-5, pold-2, F37A4.2, rei-1, zipt-1, psf-1, psf-2, rpb-4, C01G5.5, rpb-9, C08B6.8, C49H3.3, tsp-12,
exo-3, rfc-4, mals-1, mdt-20, C27F2.10, rpb-3, rnh-2, sut-6, F44B9.8, cyn-10, cdc-7, pbs-7, F55A11.4, C49H3.4, lsm-1, F45G2.9, tbp-1, apc-11, mcm-10, rad-51, hop-1

Gene set: ribonuclease P activity (GO:0004526)
